oxaloacetate(2-) transmembrane transport
Aspergillus nidulans FGSC A4, Gene Ontology annotations

The directed movement of oxaloacetate(2-) across a membrane.

Identifier: GO:1902356
Parent terms: is a oxaloacetate transport; is a carboxylic acid transmembrane transport
Aspect: biological process
Evidence codes: IEA electronic annotation

Genes annotated directly (1):
- ANIA_06254 (protein dicA): involved in, IEA
